Set: Inhibitory neurons in Cerebrum
Species: Homo sapiens
Database: Enrichr library Descartes Cell Types and Tissue 2021
Set type: marker genes of a cell type
Resource: https://descartes.brotmanbaty.org/bbi/human-gene-expression-during-development/

Genes (43):
ARX, AVP, BMP3, BRS3, CCK, CENPS-CORT, CLRN1-AS1, CRABP1, DLX1, DLX2, DLX5, DLX6, DMBX1, DRD3, FNDC9, GPR6, HMGB1P47, HTR4, IRX6, ISL1, KCNA1, LHX8, LINC01036, MME-AS1, NNMT,
PAX2, PDYN, PTCHD4, RARB, RELN, RHEX, RXRG, SCGN, SHOX, SIM1, SLC6A5, SLCO6A1, SP8, SYNPR, SYTL5, TAC3, TFAP2B, TFAP2D
